S100A3 (Homo sapiens): relations recorded in MSigDB transcription factor motif sets

S100A3 has its expression controlled by CEBPD; HNF1A; LEF1; REPIN1; STAT5A; STAT5B.